sperm-egg recognition
Gallus gallus, Gene Ontology annotations

The initial contact step made between the sperm plasma membrane and outer layer of the egg during fertilization.

Identifier: GO:0035036
Parent terms: is a cell-cell recognition; part of single fertilization
Child terms with annotated genes: binding of sperm to zona pellucida (14)
Aspect: biological process
Evidence codes: IBA biological aspect of ancestor; IEA electronic annotation

Genes annotated directly (2):
- CD9 (CD9 molecule): involved in, IEA
- TMEM81 (transmembrane protein 81): involved in, IBA; IEA

Further genes annotated to more specific terms (14):
ZPBP2 ZP3 ADAM32L1 ZPBP1 ZP1 A0A8V0ZYU1 VDAC2 ADAM32L2 A0A8V0ZJ05 ADAM32 FETUB ZP2 LOC425470 ZP3L2
